GAD Gene-Disease Associations
Organism: Homo sapiens
Source: Harmonizome
Gene-disease associations curated from genetic association studies

## myocardial infarction; myocardial ischemia; thrombosis
disease cluster belonging to disease group cardiovascular (Genetic Association Database)
Genes: F2

## plasma carotenoid and tocopherol levels
disease cluster belonging to disease group hematological (Genetic Association Database)
Genes: APOA5, BCO1

## prefrontal activity
disease cluster belonging to disease group neurological (Genetic Association Database)
Genes: GABRG2

## adenoma; adrenal gland neoplasms; adrenal neoplasm; diabetes mellitus; dyslipidemias; fractures, bone; hypertension; osteoporosis
disease cluster belonging to disease group cancer (Genetic Association Database)
Genes: NR3C1

## coronary artery disease; death, sudden; death, sudden, cardiac; sudden cardiac death
disease cluster belonging to disease group cardiovascular (Genetic Association Database)
Genes: ESR1

## diabetes mellitus; insulin resistance; postoperative complications
disease cluster belonging to disease group unknown (Genetic Association Database)
Genes: IL6

## carcinoma, hepatocellular; hepatitis b, chronic; lcc - liver cell carcinoma; liver cirrhosis; liver failure; liver neoplasms
disease cluster belonging to disease group cancer (Genetic Association Database)
Genes: IFNAR1

## diclofenac metabolism
disease cluster belonging to disease group pharmacogenomic (Genetic Association Database)
Genes: CYP2C9

## hyperlipidemias; pancreatitis
disease cluster belonging to disease group metabolic (Genetic Association Database)
Genes: CFTR, PRSS1, SPINK1, TNF

## carcinoma, squamous cell; lymphatic metastasis; mouth neoplasms; oropharyngeal neoplasms
disease cluster belonging to disease group cancer (Genetic Association Database)
Genes: NEIL1, NEIL2

## chromosome aberrations; chromosome abnormality; leukemia, myeloid; myeloid leukemia
disease cluster belonging to disease group cancer (Genetic Association Database)
Genes: NPM1

## diabetes mellitus, type 2; mouth diseases
disease cluster belonging to disease group metabolic (Genetic Association Database)
Genes: PON1

## dna replication error and shorter survival
disease cluster belonging to disease group cancer (Genetic Association Database)
Genes: CDKN2A

## cryopyrin-associated periodic syndromes; familial mediterranean fever; mevalonate kinase deficiency
disease cluster belonging to disease group unknown (Genetic Association Database)
Genes: XIAP

## lung cancer; esophageal cancer
disease cluster belonging to disease group cancer (Genetic Association Database)
Genes: CYP2A6, ERCC2, TP53

## hemochromatosis; hiv infections; peripheral nervous system diseases; [x]human immunodeficiency virus disease
disease cluster belonging to disease group hematological (Genetic Association Database)
Genes: HFE

## dna damage; infertility, male
disease cluster belonging to disease group reproduction (Genetic Association Database)
Genes: ERCC1, ERCC2, ERCC4, XPA, XRCC1

## vascular response
disease cluster belonging to disease group cardiovascular (Genetic Association Database)
Genes: ADRA1A, ADRA2B, GNB3, NOS3

## glycogen storage disease type iii
Genes: AGL

## multiple organ failure; sepsis
disease cluster belonging to disease group unknown (Genetic Association Database)
Genes: PROC

## bacterial vaginosis; candidiasis, vulvovaginal; vaginosis, bacterial
disease cluster belonging to disease group infection (Genetic Association Database)
Genes: MBL2

## lymphoma, b-cell; lymphoma, non-hodgkin
disease cluster belonging to disease group cancer (Genetic Association Database)
Genes: MDM2, TP53

## alcoholism; cirrhosis; esophageal cancer; pancreatitis, acute
disease cluster belonging to disease group cancer (Genetic Association Database)
Genes: CD14

## schizophrenia; schizoaffective disorder; affective disorder
disease cluster belonging to disease group psych (Genetic Association Database)
Genes: DRD2, SLC6A4

## more degree of homeostasis model assessment ir
disease cluster belonging to disease group normalvariation (Genetic Association Database)
Genes: PON1

## cholelithiasis; biliary duct stone
disease cluster belonging to disease group metabolic (Genetic Association Database)
Genes: IL4

## plasma renin and prorenin levels
disease cluster belonging to disease group metabolic (Genetic Association Database)
Genes: AGT

## amenorrhea; pof - premature ovarian failure; primary ovarian insufficiency
disease cluster belonging to disease group reproduction (Genetic Association Database)
Genes: BMP15

## alzheimer disease; alzheimer's disease; brain infarction; cerebrovascular disorders
disease cluster belonging to disease group neurological (Genetic Association Database)
Genes: APOE

## epilepsy; hyperhomocysteinemia; recurrence; substance withdrawal syndrome
disease cluster belonging to disease group neurological (Genetic Association Database)
Genes: MTHFR

